Pocillopora damicornis: curated Gene Ontology annotations
Source: UniProt-GOA
Evidence codes: IDA direct assay

2',3'-cyclic GMP-AMP synthase activity (molecular function, GO:0061501)
- cGLR (Cyclic GMP-AMP synthase-like receptor): enables, IDA PMID:37379839
